MDAMB436_BREAST
Homo sapiens, Harmonizome dataset CCLE Cell Line Proteomics

Breast Invasive Carcinoma, NOS cell line (Cancer Cell Line Encyclopedia)

Link: https://depmap.org/portal/cell_line/MDAMB436_BREAST
Set type: cell line
Association: gene-cell line associations by differential expression of genes across cell lines
Measurement: protein expression by mass spectrometry

Genes (304):
FBXL20, PORCN, NFKBIB, ROR2, ERAP2, MTRR, USP30, OSBPL5, ZSWIM9, CPTP, CENPT, PRKCSH, DTNB, SOX2, EAPP, PHLDA3, SESN2, DPY19L3, FGFBP1, MERTK, HIVEP2, TSKU, RAB39B, ARHGAP45, UXT,
CETN3, SSR1, HLA-B, CNOT2, TMEM161A, CASKIN1, SEC11A, FBXO45, KIAA1143, HLA-C, CEMIP2, HBS1L, CSNK1A1, EIF4G3, MBD6, TGFBR1, CD151, ELP5, COL1A1, FLOT1, TMEM209, OTX2, GTF2H1, ARV1, MGP,
PPP6R2, LY75, RAB9A, UBOX5, HABP4, MRPL17, OAS2, OARD1, TANGO2, TRMU, TSC22D2, DHRS13, NUCB2, TMEM51, RBM38, RNF135, MRPL16, SORL1, SLC30A9, UBE2I, MRPL19, PLXDC2, SEPTIN2, CFAP418, S100A4,
MALSU1, PTPN3, RPS8, MTERF3, PRDM16, DNAJC15, CCDC85C, ITM2C, GLB1L2, DCAKD, PSMC3, NAXD, PPAT, SORT1, CCT8, GRAMD1B, ATAD5, ARSA, RSL1D1, RNLS, MTHFD2, GTF2F2, ARPC2, NUFIP1, LCLAT1,
PPP1R2, NOP2, RAB35, PRKD2, MSI1, CDS2, PTTG1IP, SPPL2B, SAR1B, CALCOCO1, IRF6, WDR33, PPP2R5E, ADAMTS1, TEAD4, CDC34, CUL9, APOBR, APBA3, FBXO6, PSMC3IP, SP4, UNC5B, NLE1, BLTP3A,
CEP20, IDH3A, RUNX1, PLPP1, PNMA1, MICOS10, TPD52, FSD1L, DSTN, DGKH, DST, CRTC2, PFDN6, TMCC2, JAGN1, FNDC3A, TMEM97, CTPS1, WDR44, GOLGA7B, HMGCR, PLEKHA2, FAM169A, KBTBD7, BANP,
PGAM1, OXSM, VAPA, THRAP3, SEPTIN11, PODXL2, HMGA1, EHBP1, ASXL1, HDHD5, TPM4, HEXIM1, MICB, AHNAK2, COMMD3, RECK, TPD52L1, TFAP2C, PITRM1, PSMD14, RBBP8, ALDH1A2, LRRC59, USP47, SELENBP1,
MSMO1, PIEZO2, R3HDM4, MYH9, SDR16C5, ATF1, ATP5F1D, GCN1, NRM, MYO19, MAP1B, PDE4DIP, PLCB2, GLO1, UBR5, CBFB, NT5C3B, TTC38, DDOST, VPS13A, KRAS, TRUB2, PSG3, STOML2, PPIF,
FN1, BICC1, AP3M1, ZNRF2, ORC3, APEH, HMGN1, NLRP2, PEAK1, EPN3, FLAD1, PPFIBP1, JOSD1, TWSG1, ACSF2, PMF1-BGLAP, SYVN1, SLC44A1, CCAR2, AGPS, TMEM237, ARHGAP29, PFDN1, CSN1S1, SLC7A6,
SYNJ2BP, TUBB3, BCL2, RAMAC, EPHA5, CSDE1, ACIN1, ANKZF1, CYB5A, ZBTB4, RAB20, GPT2, NUP58, FGD3, HLA-A, C7orf25, STAT3, RB1, STIP1, ATP6V1C1, TTC9, UBE2J1, PPL, MAGOHB, WBP4,
RFFL, CCDC43, CCDC12, CXXC5, SHANK2, MVK, METTL3, DYNC1I2, RPL26L1, DNAJC9, FEN1, CASP6, SNX13, MTUS1, TYK2, CUTA, MVB12A, PDCD6, HNRNPA1, SUMO2, EEF2, LAMA4, CD9, IL1RN, SLC41A3,
RAB6A, CUTC, STAU1, AKR1A1, PEX2, UBN2, VAT1L, NUS1P3, NCBP2, COG4, MCOLN1, MED10, UBE3B, FADS3, TCHH, LRRC8B, SCAI, RNF187, ZBTB7A, SELENON, UNC93B1, RECQL5, GET3, MRPL50, ERO1A,
CDK2AP1, DNTTIP1, CERT1, LAMTOR2
